# nicotinamidase activity

Organism: Schizosaccharomyces pombe
Source: Gene Ontology annotations
Aspect: molecular function
Evidence codes: IBA biological aspect of ancestor; IEA electronic annotation

Catalysis of the reaction: nicotinamide + H2O = nicotinate + NH4+.

Genes annotated directly (1):
- pnc1 (nicotinamidase Pnc1): enables, IEA; IBA

Identifier: GO:0008936
Parent terms: is a amidase activity
